Organism: Saccharomyces cerevisiae S288C
Source: Saccharomyces Genome Database phenotype annotations

Genes whose perturbation gives this phenotype (4):
- PXA2 (ATP-binding cassette long-chain fatty acid transporter PXA2): null, classical genetics, decreased ATP uptake to peroxisomes PMID:35127709
- PXA1 (ATP-binding cassette long-chain fatty acid transporter PXA1): null, classical genetics, decreased ATP uptake to peroxisomes PMID:35127709
- ANT1 (Ant1p): null, classical genetics, decreased ATP uptake to peroxisomes PMID:35127709
- DNF3 (aminophospholipid-translocating P4-type ATPase DNF3): null, classical genetics PMID:32661085

Further genes annotated to more specific terms (55):
- AFT1 (DNA-binding transcription factor AFT1)
- ARN2 (siderophore transporter)
- ARV1 (sterol homeostasis protein ARV1)
- ATG1 (serine/threonine protein kinase ATG1)
- ATP1 (F1F0 ATP synthase subunit alpha)
- BOR1 (Bor1p)
- BUD32 (serine/threonine protein kinase BUD32)
- BUR2 (Bur2p)
- CCH1 (calcium channel protein CCH1)
- CHC1 (clathrin heavy chain)
- CIT1 (citrate (Si)-synthase CIT1)
- CSG2 (mannosylinositol phosphorylceramide synthase regulatory subunit)
- DAL81 (Dal81p)
- DMO1 (Dmo1p)
- DRS2 (aminophospholipid-translocating P4-type ATPase DRS2)
- GAP1 (amino acid permease GAP1)
- GUP1 (O-acyltransferase)
- HNM1 (Hnm1p)
- HXT1 (hexose transporter HXT1)
- HXT2 (hexose transporter HXT2)
- LPD1 (dihydrolipoyl dehydrogenase)
- MGM1 (dynamin-related GTPase MGM1)
- MID1 (Mid1p)
- MTM1 (Mtm1p)
- PRY1 (sterol-binding protein)
- PRY2 (sterol-binding protein)
- PRY3 (Pry3p)
- PTC1 (type 2C protein phosphatase PTC1)
- QDR2 (cation transporter)
- RAD6 (E2 ubiquitin-conjugating protein RAD6)
- REG1 (protein phosphatase regulator REG1)
- RIM2 (Rim2p)
- RPN4 (stress-regulated transcription factor RPN4)
- RVS161 (amphiphysin-like protein RVS161)
- SAC1 (phosphatidylinositol-3-phosphatase SAC1)
- SEC23 (GTPase-activating protein SEC23)
- SLA1 (cytoskeletal protein-binding protein SLA1)
- SMF1 (divalent metal ion transporter SMF1)
- SNF3 (glucose sensor)
- SSU1 (Ssu1p)
- TRK1 (Trk1p)
- UBP14 (ubiquitin-specific protease UBP14)
- UBR1 (E3 ubiquitin-protein ligase UBR1)
- VMA11 (H(+)-transporting V0 sector ATPase subunit c')
- VMA3 (H(+)-transporting V0 sector ATPase subunit c)
- VPS16 (tethering complex subunit VPS16)
- VPS21 (Rab family GTPase VPS21)
- VPS51 (Vps51p)
- VPS52 (Vps52p)
- VPS53 (Vps53p)
- VPS54 (Vps54p)
- VSB1 (Vsb1p)
- YBT1 (bile acid-transporting ATPase YBT1)
- YHC3 (amino acid transporter YHC3)
- YVC1 (Yvc1p)

Phenotype: small molecule transport: decreased
Transport of small molecules into, out of, or within the cell.
Child terms with annotated genes: small molecule transport: decreased (cholesterol) (5); small molecule transport: decreased (D-glucose) (8); small molecule transport: decreased (calcium(2+)) (5); small molecule transport: decreased (Leu-Leu) (8); small molecule transport: decreased (pyrimidine) (1); small molecule transport: decreased (lithium(1+)) (1); small molecule transport: decreased (fructose) (1); small molecule transport: decreased (glucose) (3); small molecule transport: decreased (mannose) (2); small molecule transport: decreased (phosphatidylethanolamine) (4); small molecule transport: decreased (iron atom) (1); small molecule transport: decreased (glycine betaine) (1); small molecule transport: decreased ((R)-carnitine) (1); small molecule transport: decreased (arginine) (2); small molecule transport: decreased (Lys-Ala) (1); small molecule transport: decreased (zinc atom) (1); small molecule transport: decreased (N',N'',N'''-triacetylfusarinine C) (1); small molecule transport: decreased (potassium(1+)) (2); small molecule transport: decreased (cholesteryl acetate) (3); small molecule transport: decreased (rubidium(1+)) (1); small molecule transport: decreased (ATP) (1); small molecule transport: decreased (D-methionine) (1); small molecule transport: decreased (L-glutamine) (1); small molecule transport: decreased (glycine) (1); small molecule transport: decreased (taurocholate) (1); small molecule transport: decreased (N-{6-[(7-nitro-2,1,3-benzoxadiazol-4-yl)amino]hexanoyl}sphingosine) (1); small molecule transport: decreased (borate) (1); small molecule transport: decreased (citrate anion) (1); small molecule transport: decreased (heme) (1); small molecule transport: decreased (sulfite) (1); small molecule transport: decreased (lipid) (1)
